GO term: lipoprotein transport
Species: Bos taurus
Database: Gene Ontology annotations
Description: The directed movement of any conjugated, water-soluble protein in which the nonprotein group consists of a lipid or lipids, into, out of or within a cell, or between cells, by means of some agent such as a transporter or pore.
Identifier: GO:0042953
Parent terms: is a protein transport; is a lipoprotein localization
Aspect: biological process
Evidence codes: IBA biological aspect of ancestor; IEA electronic annotation; ISS sequence or structural similarity

Genes annotated directly (10):
- APOB (apolipoprotein B): involved in, IBA
- CD36 (CD36 molecule (CD36 blood group)): involved in, IBA
- LOC518526 (CD36 molecule (thrombospondin receptor)): involved in, IBA
- MIA3 (MIA SH3 domain ER export factor 3): involved in, IEA; ISS
- SAR1B (secretion associated Ras related GTPase 1B): involved in, ISS; IEA
- SURF4 (surfeit 4): involved in, ISS
- UNC119 (unc-119 lipid binding chaperone): involved in, IEA; ISS; IBA
- UNC119B (unc-119 lipid binding chaperone B): involved in, IEA
- VMP1 (vacuole membrane protein 1): involved in, ISS; IEA
- ZDHHC17 (zinc finger DHHC-type palmitoyltransferase 17): involved in, IEA
